# translation repressor complex

Organism: Mus musculus
Source: Gene Ontology annotations
Aspect: cellular component
Evidence codes: IEA electronic annotation; ISO sequence orthology

A protein complex which is capable of translation repressor activity.

Genes annotated directly (3):
- Cyfip1 (cytoplasmic FMR1 interacting protein 1): part of, IEA; ISO
- Eif4e (eukaryotic translation initiation factor 4E): part of, IEA; ISO
- Fmr1 (fragile X messenger ribonucleoprotein 1): part of, ISO

Identifier: GO:1903502
Parent terms: is a protein-containing complex
